Pathway: 2-aminoadipic 2-oxoadipic aciduria pathway
Species: Homo sapiens
Database: Rat Genome Database Pathway Ontology annotations
Description: An inherited condition resulting from alterations in lysine metabolism. Mutations in the DHTKD1 gene, encoding an enzyme involved in the lysine degradation pathway, have been associated with the condition.
Identifier: PW:0002204
Synonyms: 2-aminoadipic 2-oxoadipic aciduria disease pathway
Parent terms: is a inborn error of amino acid metabolism pathway
Evidence codes: EXP inferred from experiment

Genes annotated directly: EXP from SMPDB (13):
AADAT PIPOX ECHS1 DHTKD1 ALDH7A1 DLD DLST GCDH SLC25A2 SLC7A2 ACAT1 HADH AASS
